Gene list: spastic quadriplegia
Species: Homo sapiens
Database: Harmonizome dataset DISEASES Text-mining Gene-Disease Association Evidence Scores
Description: A spastic cerebral palsy that affects all four limbs. The individuals have difficulty with walking and talking. (Human Disease Ontology, DOID_10970)
Set type: disease
Association: gene-disease associations from automated text-mining of biomedical literature
Measurement: association by text-mining

Genes (52):
RAB9B, PLP1, ELOVL4, ALDH3A2, FUCA2, MOCS2, SLC19A3, AGK, FA2H, FUCA1, GLDC, SPTAN1, SUMF1, GNPAT, MARCHF7, PANK1, LPIN1, THEM4, HLCS, MC2R, SLC16A2, TAFAZZIN, COL4A1, PNPLA6, NMT1,
HADH, ASPA, SLC6A1, POU2F3, CHKA, TBP, SDF4, SLC17A5, FKTN, COL6A1, MUC6, GALC, TPH1, PNP, APPL1, CS, BSG, ANK3, SPTBN1, PDE5A, SPTBN2, STXBP1, SUOX, NES, LCK,
GUSB, MUC5B
